Organism: Saccharomyces cerevisiae S288C
Source: Gene Ontology annotations
Aspect: biological process
Evidence codes: IDA direct assay; IEA electronic annotation; IMP mutant phenotype; NAS non-traceable author statement

Genes annotated directly (17):
- ECO1 (Eco1p): involved in, IMP PMID:19948494
- GLC7 (type 1 serine/threonine-protein phosphatase catalytic subunit GLC7): involved in, NAS PMID:11801737; NAS PMID:17142459
- HMO1 (Hmo1p): involved in, IDA PMID:25063301
- INN1 (Inn1p): involved in, IMP PMID:18439903
- KAE1 (tRNA N6-adenosine threonylcarbamoyltransferase): involved in, IMP PMID:18439903
- KEG1 (Keg1p): involved in, IMP PMID:18439903
- LOH1 (Loh1p): involved in, IMP PMID:18562670
- MGS1 (ssDNA-dependent ATPase MGS1): involved in, IMP PMID:32748509
- NSR1 (Nsr1p): involved in, IMP PMID:33106247
- NUP60 (FG-nucleoporin NUP60): involved in, IMP PMID:21818277
- PIF1 (DNA helicase PIF1): involved in, IMP PMID:8287473
- SDS22 (type 1 protein phosphatase-activating protein SDS22): involved in, NAS PMID:11801737; NAS PMID:17142459
- SGS1 (ATP-dependent DNA helicase SGS1): involved in, IMP PMID:11138010; IMP PMID:24038467
- SWC4 (Swc4p): involved in, IMP PMID:18439903
- TRS23 (TRAPP subunit TRS23): involved in, IMP PMID:18439903
- YPI1 (type 1 protein phosphatase-activating protein YPI1): involved in, NAS PMID:17142459
- YTM1 (Ytm1p): involved in, IMP PMID:10454593

Genes annotated directly: involved in, IEA (7):
- MEC1 (protein kinase MEC1)
- SMC1 (cohesin subunit SMC1)
- SMC4 (condensin subunit SMC4)
- PDS1 (securin)
- SMC2 (condensin subunit SMC2)
- SMC3 (cohesin subunit SMC3)
- INO80 (chromatin-remodeling ATPase INO80)

Complexes and other annotated entities (3):
- SDS22-GLC7 phosphatase complex: involved in, NAS PMID:11801737
- SDS22-GLC7-YPI1 phosphatase complex: involved in, NAS PMID:17142459
- MRX double-strand break repair complex: acts upstream of or within, IMP (occurs in nucleus) PMID:33278361

Further genes annotated to more specific terms (286):
CEP3, DYN1, GAR1, RAD14, SGO1, MPS1, NUF2, YRF1-1, MPS2, EST3, MSH5, OGG1, NUP170, HHO1, SGT1, AMA1, AFT1, DEF1, HED1, RRP6, EST2, BIR1, TUB1, YRF1-5, IPL1,
CDC5, YEL077C, RAD59, CIN8, SHU2, NUR1, RAD23, STU1, STM1, NUP133, CSM4, TEL1, MCM22, CSM3, NUP145, STH1, MND2, YLL067C, NPA3, TPD3, ESC2, SWD3, CIK1, THP1, POL2,
LRS4, IOC4, MRE11, RFA3, SAC3, SPO16, RFC2, CBF2, RAD50, MPS3, KIP1, CSM1, SWD1, HSK3, YHS7, CDC9, TOP2, ELG1, IOC3, TOF1, HHT1, NUP84, FIN1, YRF1-7, TEL2,
RAD57, TEN1, ESC8, KAR3, NDC80, ASE1, TLC1, SET5, HEK2, ADY3, BRE2, SLX8, ISW1, KIP3, SPO13, SEM1, YLL066C, YRF1-3, RFC5, PCC1, RIF2, IES3, DNL4, YTA7, LCD1,
RAD1, TUB2, DAM1, SCC4, MRC1, YCG1, RDH54, BIM1, PBP2, CGI121, SHE1, MIF2, CDC28, MCK1, CSE4, SET1, RIF1, CTF4, NUP100, NUD1, TOF2, ULP2, RAD53, GBP2, FOB1,
RRM3, SUS1, IES5, YRF1-6, POL30, BIK1, ZIP2, NBL1, NAT5, DAD4, KRE28, NSL1, TBF1, MCM16, YIL177C, YKU70, RFC3, YML133C, IES4, ASK1, RAD30, HRQ1, RFA1, CST9, CDC14,
NUP42, RAD10, CTF19, RSC2, CHL4, SPC19, SCC2, FPR4, GMC2, DSL1, LRP1, CDC13, NUP120, SHU1, YRF1-2, TOP3, REC8, RAD52, MPH1, IRC15, NDJ1, RMI1, SRC1, RFA2, MAD1,
SHP1, SPC24, RTT109, TUB3, SIR2, YJL225C, TUB4, RAP1, DCC1, RAD6, DMC1, ECM11, PDS5, SAE2, STN1, GMC1, RAD16, ZIP1, RAD61, CDC48, CHL1, RAD7, TOP1, MMS4, PBP1,
HHT2, MTW1, NUP116, HOP1, SWD2, DUO1, SPC110, MAD3, DAD1, BRN1, BUB1, DAD2, DNA2, ESP1, SFH1, RAD27, RED1, YCS4, CHM7, RTG2, ORC1, MLP2, EXO1, RAD51, SIN3,
PUT3, SPC34, DSN1, RTS1, MAM1, SPO11, SPO22, HSC82, GPN2, NUP1, NUP49, YRF1-8, EST1, SCP160, CSM2, RAD4, GLE2, ABF2, XRS2, CTF18, NUP157, CHD1, MHF2, SUA5, HOP2,
CTF13, MND1, RAD54, GON7, NHP10, MMS22, NUP2, POL12, RTT105, MUS81, VIK1, MEC3, SCM3, STU2, IML3, CTF8, SPC105, GPN3, ARP4, UBC9, DAD3, IRR1, RPD3, SLI15, CTF3,
BUD32, RFC4, SLX5, MCM21, HFM1, YKU80, YRF1-4, SKP1, MCD1, TVP38, BRE1

GO term: chromosome organization
A process that is carried out at the cellular level that results in the assembly, arrangement of constituent parts, or disassembly of chromosomes, structures composed of a very long molecule of DNA and associated proteins that carries hereditary information. This term covers covalent modifications at the molecular level as well as spatial relationships among the major components of a chromosome.
Identifier: GO:0051276
Synonyms: chromosome organisation; DNA condensation
Parent terms: is a organelle organization
Child terms with annotated genes: nucleotide-excision repair, DNA damage recognition (7); sister chromatid segregation (80); transcription-dependent tethering of RNA polymerase II gene DNA at nuclear periphery (22); sister chromatid cohesion (61); chromosome condensation (24); telomere organization (88); maintenance of DNA repeat elements (27); kinetochore organization (23); tRNA gene clustering (7); chromosome organization involved in meiotic cell cycle (40); synaptonemal complex organization (20); DNA conformation change (16); mitochondrial chromosome packaging (1)
